# regulation of apoptotic process involved in development (GO:1904748)

Organism: Caenorhabditis elegans
Source: WormEnrichr library Coexpression Predicted GO Biological Process 2018
Set type: genes predicted for the term from their co-expression with genes already linked to it

Genes (32):
- ani-1 (Anillin-like protein 1)
- apc-1 (Anaphase-promoting complex subunit 1)
- brc-1 (Breast cancer type 1 susceptibility protein homolog;RING-type E3 ubiquitin transferase BRCA1)
- capg-1 (Condensin complex subunit capg-1)
- ced-9 (Apoptosis regulator ced-9)
- chk-1 (Serine/threonine-protein kinase chk-1)
- cyk-4 (Rac GTPase-activating protein 1)
- dna-2 (DNA replication ATP-dependent helicase/nuclease DNA2)
- dnc-4 (Dynactin subunit 4)
- dscc-1 (Sister chromatid cohesion protein DCC1)
- ekl-4 (DNA methyltransferase 1-associated protein 1)
- fcd-2 (FANCD2)
- hcp-6 (Condensin-2 complex subunit hcp-6)
- him-1 (Structural maintenance of chromosomes protein 1)
- icp-1 (Inner centromere protein ARK-binding domain-containing protein)
- isw-1 (Chromatin-remodeling complex ATPase chain isw-1)
- lig-1 (DNA ligase 1)
- lin-54 (CRC domain-containing protein;Protein lin-54)
- mes-4 (Histone-lysine N-methyltransferase mes-4)
- mrg-1 (Mortality factor related protein 1)
- nyn-2 (Zc3h12a-like Ribonuclease NYN domain-containing protein)
- pbrm-1 (Bromo domain-containing protein;HMG box domain-containing protein)
- pola-1 (DNA polymerase)
- rga-3 (Rho-GAP domain-containing protein)
- scc-1 (Sister chromatid cohesion protein 1)
- scc-3 (Cohesin subunit scc-3)
- smc-4 (Structural maintenance of chromosomes protein 4)
- spdl-1 (Spindly-like protein spdl-1)
- sup-17 (Disintegrin and metalloproteinase domain-containing protein 10 homolog)
- unc-59 (Septin)
- zen-4 (Kinesin-like protein)
- ztf-8 (C2H2-type domain-containing protein)
